# surface structure

Organism: Danio rerio
Source: FishEnrichr library Anatomy GeneRIF
Set type: genes linked to the term through PubMed papers that mention both

Genes (49):
114379 adrb2a agr2 and1 and2 bdnf braf cd36 col14a1a dlx3b dlx4b dlx5a dlx6a eda edar egfl6 fbln1 fgf16 fgf20a fgf24 fgf4 fgfr1a foxi1 foxi2 foxi3a
foxi3b gh1 her1 hmcn2 irx3a kcnn1b lama5 lgr4 lgr6 LOC100331704 lye nphp4 parp3 plxnd1 pou5f3 ptch1 ptch2 rac1a ripply1 rpz tcf7 tfap2a tfap2c usp30
